hypogonadotropic hypogonadism 13 with or without anosmia
Rattus norvegicus, Alliance of Genome Resources disease annotations

A hypogonadotropic hypogonadism that has material basis in homozygous mutation in the KISS1 gene on chromosome 1q32.

Identifier: DOID:0090073
Synonyms: HH13; KISS1-RELATED CONDITION
Parent terms: is a autosomal recessive disease; is a hypogonadotropic hypogonadism; is a Olfaction Disorders
Evidence codes: IEA electronic annotation

Associated genes (1):
- Kiss1 (KiSS-1 metastasis-suppressor): implicated via orthology, IEA based on KISS1 (Hsa), Kiss1 (Mmu)
